Organism: Sus scrofa
Source: Gene Ontology annotations
Aspect: biological process
Evidence codes: IBA biological aspect of ancestor; IEA electronic annotation

Genes annotated directly (1):
- LRRC4 (leucine rich repeat containing 4): involved in, IBA

Genes annotated directly: involved in, IEA (4):
- PLXNB2 (plexin B2)
- SRGAP2 (SLIT-ROBO Rho GTPase activating protein 2)
- GRID2 (glutamate ionotropic receptor delta type subunit 2)
- NLGN1 (neuroligin 1)

Further genes annotated to more specific terms (5):
- NRXN1 (neurexin 1)
- NRXN3 (neurexin 3)
- A0A287A4G3
- C1QL2 (complement C1q like 2)
- C1QL3 (complement C1q like 3)

GO term: excitatory synapse assembly
The aggregation, arrangement and bonding together of a set of components to form an excitatory synapse.
Identifier: GO:1904861
Synonyms: excitatory synapse formation
Parent terms: is a synapse assembly
Child terms with annotated genes: postsynaptic density assembly (5)
